Organism: Homo sapiens
Source: ChEA3 tissue library, osteoblast
Content: genes co-expressed with the factor in samples of this tissue

Co-expressed genes (300):
BDKRB1, FBXO39, UBR7, GALNT9, MRM2, CYREN, NECTIN1, CDK5RAP2, TTC4, ADAMTS8, HAS2, DSCC1, CHST1, ACRV1, RP11-240B13.2, AC115115.4, TAFA3, ZNF473, ERLIN1, VN1R20P, CHTOP, BRCA1, IQSEC3, SEMA3A, PROK2,
RTL6, TFDP1, MED22, DCLRE1B, IFIT1P1, ZNF142, NETO2, METTL13, OR5AU1, RP11-787D11.1, PAGR1, AARS2, FAT1P1, TATDN2, MTERF3, RBM14, SMG9, RP11-779O18.2, VMO1, BAZ1B, HSPH1, TAF1A, MT1G, DHX15, KRTAP13-2,
TCF19, SUSD3, RP11-296E7.1, ASNSP6, HSP90AA1, CCL27, ZNF723, CASP2, FARSB, NTN1, C18orf54, LGI2, CACNA1G, RMI1, CTC-340A15.1, ITPRIP, CTCF, TRA2B, E2F8, SLC35G2, AP001425.14, TSPAN7, TEX55, MCM6, IFNWP19,
GPRIN1, AGPAT5, ADCY8, CSTF2T, C22orf42, PPP1R8, ALKBH2, BAIAP2, IL6, SERPINC1, AC114814.2, QNG1, SMG7, GREM2, RP11-281O15.7, FREM1, USP1, BEND5, SP6, NOLC1, DDIAS, RP1-131F15.2, YTHDF2, PRRC2A, PAQR4,
MCM10, DRGX, SCML2, ADNP, AL049829.1, LOC102724594, TEKT1, TMEM179, CNOT9, PAXBP1P1, ZNF202, CHTF8, HNRNPU, IGLV9-49, JUN, ELFN1, AC113404.1, FAM151A, PTGES3, SUPT16H, HCG22, NUCKS1P1, CNNM4, TMEM201, RP11-416H1.1,
PRSS22, TMEM109, AP000867.14, SUSD4, DCK, RP11-139F4.2, UHRF1, NR2C2AP, DUX4L27, NUP62, LTV1, RP11-341D18.6, PITHD1, SLC41A1, TIFA, MEPCE, DUOXA1, CYMP, SRC, LL0XNC01-240C2.1, CUZD1, AC007389.2, UBTF, LIF, AUNIP,
EXO1, PRXL2B, RP11-959F10.5, DLEU7, FPR2, BCL11B, ZMIZ1, SP7, FAXC, CABLES2, NEURL1, FIGNL1, SF3B4, HSP90AB1, AC000041.10, ENPP1, MESP2, KRI1, ASB17, RNF138, BDKRB2, KRT72, CYCSP10, QSOX2, CGB5,
HMGB3P13, AGGF1P6, DNMT1, DHX9, SCARA3, CPAP, SLX9P1, CLMP, LRRCC1, FHOD1, RP4-725G10.4, MDC1, ATP6V1E2, TARDBP, MYO19, NFYA, ZWILCH, NDUFS2, GARIN3P1, OR10T2, ROBO2P1, RP11-738O11.9, TAAR9, CIMIP4, THAP12P4,
TMEM248P1, RP11-126O22.2, CDC7, HES3, TRIM64EP, CCNE2, VN1R21P, LCE4A, NAP1L4, OR52M2P, VN1R70P, AC006133.7, FAM27E4, RP1-229K20.8, RP11-338I24.1, RP11-510D21.2, TOMM22P3, WDR95P, AC110754.3, AC124944.4, AE000661.36, ATP5MC1P8, CCND2P1, CTD-2533K21.3, EI24P4,
GPRC6A, HLFP1, IFNA7, IGKV2D-14, IGLJ2, IGLVI-56, LL22NC03-30E12.10, MTCYBP12, MTND1P4, MTND6P33, OR2AH1P, OR4Q3, OR51G2, P2RY10BP, RP11-1217F2.18, RP11-2A1.1, RP11-326A19.2, RP11-432M8.14, RP11-432M8.3, RP11-502F1.2, RP11-565H13.3, RP11-6B19.3, RP11-814M22.2, RP4-799G3.2, SNRPCP18,
ELOCP35, TRAV9-1, ZNF971P, AC079741.2, KATNBL1P4, AC073072.6, PITX2, CRISP2, CTAGE13P, ERVW-2, IGLC7, OR2M3, RP1-153P14.3, RP11-108B14.1, RP11-321E2.5, RP11-505K1.1, RP11-56P9.11, TRAV38-2DV8, VN1R64P, ZNF519P1, SRSF7, HSPD1, ZBTB9, CD83, DPPA2P3,
OR4A15, DSTNP2, RP11-716A19.3, C6orf47, RP11-187E13.3, AC138472.4, STARP1, GTSF1L, ZDHHC18, CTB-23I7.1, H3-3B, CPA2, RP11-104C4.2, FANCA, FBXO45, NOTUM, WNT7B, ABHD2, BUD13, OR2T11, OR7E31P, RP11-157L10.1, RP11-432M8.16, RP11-769N21.2, GRIK4

Transcription factor: ZNF311 (zinc finger protein 311)
